# maternal pronucleus indistinct early emb

Organism: Caenorhabditis elegans
Source: WormBase phenotype annotations

Maternal pronucleus has a blurry appearance. The nuclear envelope does not have a crisp circular shape.

Genes whose perturbation gives this phenotype (6):
- top-2 (DNA topoisomerase 2 top-2): (RNAi) WBPaper00005599
- ran-1 (GTP-binding nuclear protein ran-1): (RNAi) WBPaper00005599
- cin-4 (DNA topoisomerase-like protein cin-4): (RNAi) WBPaper00005599
- npp-9 (Nuclear Pore complex Protein): (RNAi) WBPaper00005599
- klp-18 (Kinesin motor domain-containing protein): (RNAi) WBPaper00005599
- vrk-1 (Serine/threonine-protein kinase VRK1): (RNAi) WBPaper00005599

Identifier: WBPhenotype:0001161
Parent terms: is a pronuclear envelope morphology defective early emb
